Organism: Rattus norvegicus
Source: Rat Genome Database disease ontology annotations
Evidence codes: IEP expression pattern; ISO sequence orthology

Genes annotated directly (3):
- Comt (catechol-O-methyltransferase): severity, ISO PMID:21898113
- Syne1 (spectrin repeat containing nuclear envelope protein 1): ISO from ClinVar PMID:25741868
- Grm5 (glutamate metabotropic receptor 5): IEP PMID:20925479

Disease: Neck Pain
Discomfort or more intense forms of pain that are localized to the cervical region. This term generally refers to pain in the posterior or lateral regions of the neck.
Identifier: DOID:9003392
Synonyms: Anterior Cervical Pain; Anterior Cervical Pains; Anterior Neck Pain; Anterior Neck Pains; Cervicalgia; Cervicalgias
Parent terms: is a Pain
